RPF2
Homo sapiens, Enrichr library BioPlex 2017

Set type: proteins that physically interact with the named protein or belong to its complex
Resource: http://bioplex.hms.harvard.edu/

Genes (30):
- CNBP (CCHC-type zinc finger nucleic acid binding protein)
- DGCR8 (DGCR8 microprocessor complex subunit)
- GPATCH4 (G-patch domain containing 4 (gene/pseudogene))
- H1-1 (H1.1 linker histone, cluster member)
- H1-6 (H1.6 linker histone, cluster member)
- KNOP1 (lysine rich nucleolar protein 1)
- MACROH2A2 (macroH2A.2 histone)
- MAK16 (MAK16 homolog)
- MECP2 (methyl-CpG binding protein 2)
- NIFK (nucleolar protein interacting with the FHA domain of MKI67)
- NOP53 (NOP53 ribosome biogenesis factor)
- NPM1 (nucleophosmin 1)
- NSA2 (NSA2 ribosome biogenesis factor)
- PDGFB (platelet derived growth factor subunit B)
- PRDM5 (PR/SET domain 5)
- PRR11 (proline rich 11)
- RBM34 (RNA binding motif protein 34)
- RBM4 (RNA binding motif protein 4)
- RPL14 (ribosomal protein L14)
- RPL18 (ribosomal protein L18)
- RPL30 (ribosomal protein L30)
- RPL37A (ribosomal protein L37a)
- RPS14 (ribosomal protein S14)
- RRP8 (ribosomal RNA processing 8)
- RRS1 (regulator of ribosome synthesis 1)
- U2AF2 (U2 small nuclear RNA auxiliary factor 2)
- ZBTB48 (zinc finger and BTB domain containing 48)
- ZC3H3 (zinc finger CCCH-type containing 3)
- ZNF2 (zinc finger protein 2)
- ZNF692 (zinc finger protein 692)
